MYC (Homo sapiens): relations recorded in curated interaction databases (part 6 of 6)

MYC interacts with STAR (BIND) [PMID 15856024]; STARD13 (BioGRID) [PMID 29467282]; STAT1 (BioGRID) [PMID 29467282]; STAU1 (BioGRID) [PMID 29467282, 35013218, 36424410]; STAU2 (BioGRID) [PMID 35013218]; STEEP1 (BioGRID) [PMID 30415952]; STIP1 (IntAct) [PMID 32814053]; STK11 (BioGRID) [PMID 28205554]; STK11IP (BIND) [PMID 15780936]; STK26 (BIND) [PMID 12808131]; STK4 (BioGRID) [PMID 29467282]; STOM (BIND) [PMID 12808131]; STOML2 (BioGRID) [PMID 29467282]; STON2 (BioGRID) [PMID 35013218]; STRAP (BioGRID) [PMID 35013218]; STRBP (BioGRID) [PMID 35013218, 36424410]; STUB1 (BIND/BioGRID) [PMID 12808131, 22543587, 28128329, 31155734, 35013218]; STX10 (BIND) [PMID 12808131]; STX16 (BIND) [PMID 12808131]; STYXL1 (BIND) [PMID 12808131]; SUB1 (BioGRID) [PMID 35013218]; SUCLG1 (BIND/IntAct/BioGRID) [PMID 12808131, 17314511, 21150319]; SUCLG2 (IntAct/BioGRID) [PMID 21150319, 29467282]; SUGP1 (BioGRID) [PMID 30415952, 36424410]; SUGP2 (BioGRID) [PMID 29467282, 30415952, 36424410].
MYC interacts with SUGT1 (BIND/BioGRID) [PMID 12808131, 29467282]; SUMO1 (BioGRID) [PMID 36424410]; SUMO2 (BioGRID) [PMID 36424410]; SUN1 (BioGRID) [PMID 36424410]; SUPT16H (BIND/BioGRID) [PMID 12808131, 29467282, 36424410]; SUPT20H (IntAct/BioGRID) [PMID 30415952, 35140242]; SUPT3H (IntAct/DIP/BioGRID/HPRD) [PMID 12660246, 17967894, 30415952, 35140242]; SUPT4H1 (BioGRID) [PMID 36424410]; SUPT5H (BIND/BioGRID) [PMID 12808131, 36424410]; SUPT6H (BioGRID) [PMID 36424410]; SUPT7L (IntAct/BioGRID) [PMID 30415952, 35140242]; SUPV3L1 (BioGRID) [PMID 29467282, 35013218]; SURF6 (BioGRID) [PMID 35013218]; SUV39H1 (IntAct/BioGRID) [PMID 27705803]; SUZ12 (IntAct/BioGRID) [PMID 23079660, 35013218]; SVIL (BioGRID) [PMID 35013218]; SYF2 (BioGRID) [PMID 35013218]; SYK (BIND) [PMID 12808131]; SYMPK (BIND/BioGRID) [PMID 12808131, 36424410]; SYNCRIP (BioGRID) [PMID 29467282, 35013218, 36424410]; SYNE1 (IntAct) [PMID 21150319]; SYNM (BioGRID) [PMID 35013218]; SYNPO (BioGRID) [PMID 35013218]; SYNPO2 (BioGRID) [PMID 35013218]; SYPL1 (BIND) [PMID 12808131].
MYC interacts with SYT8 (BIND) [PMID 15856024]; SZRD1 (BioGRID) [PMID 35013218]; TADA1 (IntAct/BioGRID) [PMID 30415952, 35140242]; TADA2A (IntAct/DIP/BioGRID) [PMID 12660246, 35140242]; TADA2B (IntAct/BioGRID) [PMID 30415952, 35140242]; TADA3 (IntAct/BioGRID) [PMID 30415952, 35140242]; TAF1 (BIND/IntAct/BioGRID) [PMID 12808131, 15899964, 26496610, 35140242]; TAF10 (IntAct/BioGRID) [PMID 30415952, 35140242]; TAF12 (IntAct/DIP/BioGRID) [PMID 12660246, 30415952, 35140242]; TAF15 (BioGRID) [PMID 35013218, 36424410]; TAF1A (BIND) [PMID 15723054]; TAF1B (BIND/BioGRID/HPRD) [PMID 15723054, 29467282]; TAF1C (BIND/BioGRID) [PMID 15723054, 29467282]; TAF2 (BIND/IntAct/BioGRID) [PMID 12808131, 21150319, 29467282]; TAF5L (IntAct/BioGRID) [PMID 30415952, 35140242]; TAF6L (IntAct/BioGRID) [PMID 30415952, 35140242]; TAF7 (BIND/BioGRID) [PMID 15944709, 35013218]; TAF9 (IntAct/DIP/BioGRID) [PMID 12660246, 30415952, 35140242, 36424410]; TAF9B (IntAct/BioGRID) [PMID 30415952, 35140242]; TAGLN2 (BIND/BioGRID) [PMID 12808131, 36424410]; TANC1 (BioGRID) [PMID 29467282]; TARBP2 (BioGRID) [PMID 35013218]; TARDBP (IntAct/BioGRID) [PMID 29467282, 32814053, 36424410]; TARS1 (BioGRID) [PMID 29467282]; TARS3 (IntAct/BioGRID) [PMID 26496610].
MYC interacts with TASOR (BioGRID) [PMID 30415952]; TASP1 (BioGRID) [PMID 35013218]; TBC1D10B (BioGRID) [PMID 35013218]; TBC1D19 (BioGRID) [PMID 35013218]; TBC1D32 (BioGRID) [PMID 35013218]; TBC1D4 (BioGRID) [PMID 29467282]; TBCA (BioGRID) [PMID 35013218]; TBCB (BioGRID) [PMID 29467282]; TBL2 (IntAct) [PMID 21150319]; TBL3 (BioGRID) [PMID 29467282, 36424410]; TBP (BIND/BioGRID/HPRD) [PMID 8755740, 15723054]; TBPL1 (BioGRID) [PMID 29467282]; TBX3 (BIND) [PMID 12857727]; TCERG1 (BioGRID) [PMID 29467282, 36424410]; TCF12 (BIND/IntAct/BioGRID) [PMID 12808131, 21150319, 35013218]; TCF19 (BIND) [PMID 12808131]; TCF20 (BioGRID) [PMID 29467282, 35013218, 36424410]; TCF4 (BioGRID) [PMID 17220880, 35013218]; TCF7 (BIND) [PMID 15944709]; TCF7L2 (BIND) [PMID 16007074]; TCN1 (BIND) [PMID 15856024]; TCOF1 (BioGRID) [PMID 35013218, 36424410]; TCP1 (IntAct/BioGRID) [PMID 17314511, 29467282, 35013218, 36424410]; TDG (IntAct/BioGRID) [PMID 21150319, 26496610]; TDP2 (BioGRID) [PMID 30415952].
MYC interacts with TEAD2 (BioGRID) [PMID 28205554]; TENM2 (IntAct) [PMID 21150319]; TENT4B (BioGRID) [PMID 36424410]; TERF2IP (BioGRID) [PMID 35013218]; TERT (BioGRID) [PMID 28205554, 32140074]; TESK2 (BIND) [PMID 12808131]; TET2 (BioGRID) [PMID 30404004]; TEX10 (BioGRID) [PMID 29467282, 30415952, 35013218, 36424410]; TEX2 (IntAct) [PMID 21150319]; TF (IntAct/BioGRID) [PMID 21150319, 35013218]; TFAM (IntAct/BioGRID) [PMID 21150319, 29467282, 35013218]; TFAP2A (BioGRID) [PMID 7729426]; TFAP2B (HPRD) [PMID 7729426]; TFAP2C (BioGRID) [PMID 22371483]; TFB1M (BioGRID) [PMID 29467282]; TFDP1 (IntAct/BioGRID) [PMID 30415952, 35140242]; TFDP3 (BioGRID) [PMID 30415952]; TFEB (BIND) [PMID 15856024]; TFG (BioGRID) [PMID 35013218]; TFIP11 (BioGRID) [PMID 29467282, 30415952, 35013218, 36424410]; TFPI (BioGRID) [PMID 35013218]; TFPI2 (BioGRID) [PMID 35013218]; TFRC (BioGRID) [PMID 29467282, 36424410]; TGFBR2 (IntAct) [PMID 32814053]; TGIF2 (BIND) [PMID 12808131].
MYC interacts with TGM1 (BioGRID) [PMID 29467282]; TGM2 (BioGRID) [PMID 29467282]; TGM3 (BioGRID) [PMID 29467282]; THAP1 (IntAct) [PMID 27107014]; THAP12 (BIND) [PMID 12808131]; THOC1 (BIND/BioGRID) [PMID 12808131, 35013218]; THOC2 (BioGRID) [PMID 35013218, 36424410]; THOC3 (BioGRID) [PMID 35013218]; THOC6 (BioGRID) [PMID 36424410]; THOC7 (BioGRID) [PMID 35013218]; THRAP3 (BIND/BioGRID) [PMID 12808131, 29467282, 35013218, 36424410]; THUMPD1 (BioGRID) [PMID 35013218]; THUMPD3 (BioGRID) [PMID 29467282]; THY1 (BioGRID) [PMID 35013218]; THYN1 (BioGRID) [PMID 35013218]; TIA1 (BioGRID) [PMID 35013218]; TIAL1 (BioGRID) [PMID 35013218]; TIAM1 (BioGRID/HPRD) [PMID 12446731]; TIMM13 (BioGRID) [PMID 35013218]; TIMM17A (BIND) [PMID 12808131]; TIMM22 (BIND) [PMID 12808131]; TIMM44 (BIND/BioGRID) [PMID 12808131, 29467282]; TIMM50 (BioGRID) [PMID 29467282, 36424410]; TIMM8B (BIND) [PMID 12808131]; TIMM9 (BIND) [PMID 12808131].
MYC interacts with TIMP2 (BioGRID) [PMID 35013218]; TIMP3 (BioGRID) [PMID 35013218]; TJP1 (BioGRID) [PMID 35013218]; TJP2 (BioGRID) [PMID 35013218]; TK1 (BioGRID) [PMID 29467282]; TKT (IntAct/BioGRID) [PMID 21150319, 29467282, 36424410]; TLE3 (BIND/BioGRID) [PMID 12808131, 30415952]; TLK2 (BioGRID) [PMID 36424410]; TLL2 (BIND) [PMID 12808131]; TLN1 (BioGRID) [PMID 29467282]; TMA16 (BioGRID) [PMID 35013218, 36424410]; TMED10 (BIND) [PMID 12808131]; TMED9 (BioGRID) [PMID 35013218]; TMEM131L (IntAct) [PMID 21150319]; TMEM161A (IntAct/BioGRID) [PMID 26496610]; TMEM187 (BIND) [PMID 12808131]; TMEM201 (BioGRID) [PMID 29467282]; TMEM33 (IntAct/BioGRID) [PMID 17353931, 29467282, 36424410]; TMEM41B (BIND) [PMID 15856024]; TMEM63A (BioGRID) [PMID 35013218]; TMF1 (BIND) [PMID 12808131]; TMOD1 (BioGRID) [PMID 35013218]; TMOD2 (BIND/BioGRID) [PMID 12808131, 35013218]; TMOD3 (BioGRID) [PMID 35013218]; TMPO (BIND/IntAct/BioGRID) [PMID 12808131, 17314511, 35013218, 36424410].
MYC interacts with TMPRSS11A (IntAct) [PMID 21150319]; TMSB4X (BIND) [PMID 12808131]; TNF (BIND) [PMID 15856024]; TNFAIP1 (BIND) [PMID 12808131]; TNFAIP3 (BIND) [PMID 15856024]; TNFRSF10B (BIND) [PMID 15856024]; TNFRSF18 (IntAct) [PMID 21150319]; TNFRSF21 (BIND) [PMID 12808131]; TNIP2 (BioGRID) [PMID 27609421]; TNPO1 (IntAct/BioGRID) [PMID 21150319, 36424410]; TNPO3 (IntAct) [PMID 17353931]; TNR (IntAct) [PMID 21150319]; TNRC6B (BioGRID) [PMID 35013218]; TNS1 (BIND) [PMID 15780936]; TNS2 (IntAct) [PMID 21150319]; TNS3 (BioGRID) [PMID 29467282]; TOE1 (BioGRID) [PMID 29467282, 35013218, 36424410]; TOMM20 (BioGRID) [PMID 35013218]; TONSL (IntAct/BioGRID) [PMID 21988832]; TOP1 (IntAct/BioGRID) [PMID 17314511, 20195357, 29467282, 30415952, 34591642, 35013218 and 1 more]; TOP2A (IntAct/BioGRID) [PMID 17314511, 29467282, 36424410]; TOP2B (BIND/BioGRID) [PMID 12808131, 29467282, 36424410]; TOPBP1 (BIND) [PMID 12808131]; TOR4A (IntAct/BioGRID) [PMID 29467282, 34591642]; TOX4 (BioGRID) [PMID 30415952].
MYC interacts with TP53 (BIND/IntAct/BioGRID) [PMID 12808131, 14623878, 15607964, 15674334, 21150319, 28205554 and 1 more]; TP53BP1 (IntAct/BioGRID) [PMID 20195357, 29467282, 29656893, 36424410]; TP53BP2 (BioGRID) [PMID 29467282]; TP53I3 (BIND) [PMID 15780936]; TP53INP1 (BIND) [PMID 15856024]; TP53RK (BioGRID) [PMID 29467282]; TP73 (BioGRID/HPRD) [PMID 11844794, 12080043]; TPD52L2 (BioGRID) [PMID 35013218]; TPH1 (IntAct) [PMID 21150319]; TPI1 (BioGRID) [PMID 29467282]; TPM1 (BioGRID) [PMID 35013218]; TPM2 (BIND/BioGRID) [PMID 12808131, 35013218]; TPM3 (BioGRID) [PMID 29467282, 35013218]; TPM4 (IntAct/BioGRID) [PMID 35013218, 35140242]; TPP1 (IntAct/BioGRID) [PMID 21150319, 29467282]; TPP2 (BIND) [PMID 12808131]; TPR (BIND/BioGRID) [PMID 12808131, 29467282, 35013218]; TPRN (BioGRID) [PMID 35013218]; TPT1 (BIND) [PMID 12808131]; TPX2 (BioGRID) [PMID 35013218, 36424410]; TRA2A (BioGRID) [PMID 35013218, 36424410]; TRA2B (BioGRID) [PMID 29467282, 35013218, 36424410]; TRABD2A (IntAct) [PMID 21150319]; TRAF2 (BioGRID) [PMID 29467282]; TRAK1 (IntAct) [PMID 21150319].
MYC interacts with TRAP1 (BIND/IntAct/BioGRID) [PMID 12808131, 21150319, 36424410]; TRAPPC3 (BIND) [PMID 12808131]; TRERF1 (BIND) [PMID 15856024]; TRIB1 (BIND) [PMID 12808131]; TRIB3 (BioGRID) [PMID 33298911]; TRIM13 (BIND) [PMID 15944709]; TRIM21 (IntAct/BioGRID) [PMID 21150319]; TRIM23 (BIND) [PMID 12808131]; TRIM24 (BIND/IntAct/BioGRID) [PMID 12808131, 30415952, 35140242]; TRIM25 (BIND/BioGRID) [PMID 12808131, 29117863, 29467282]; TRIM28 (IntAct/BioGRID) [PMID 17314511, 17353931, 29467282, 35013218, 36424410]; TRIM32 (BioGRID) [PMID 29467282]; TRIM33 (BIND/IntAct/BioGRID) [PMID 12808131, 30415952, 35140242, 36424410]; TRIM38 (IntAct) [PMID 27107014]; TRIM44 (BIND) [PMID 12808131]; TRIM5 (BIND) [PMID 15856024]; TRIM55 (BIND/IntAct/BioGRID) [PMID 15856024, 31391242]; TRIM6 (BIND/BioGRID) [PMID 15856024, 22328504]; TRIM62 (BioGRID) [PMID 36631876]; TRIM63 (IntAct/BioGRID) [PMID 31391242]; TRIO (IntAct/BioGRID) [PMID 26496610]; TRIP12 (IntAct/DIP/BioGRID) [PMID 20208519, 29467282, 36424410]; TRIP13 (BIND/BioGRID) [PMID 12808131, 29467282]; TRIP6 (BioGRID) [PMID 29467282]; TRIR (BioGRID) [PMID 35013218].
MYC interacts with TRMT1 (BioGRID) [PMID 36424410]; TRMT10C (BioGRID) [PMID 36424410]; TRMT13 (BIND) [PMID 12808131]; TRMT1L (IntAct/BioGRID) [PMID 17314511, 35013218]; TRMT2A (BioGRID) [PMID 35013218, 36424410]; TRMT6 (BIND) [PMID 12808131]; TRNT1 (BioGRID) [PMID 35013218]; TRPC4AP (BioGRID) [PMID 20551172, 26038816]; TRPM1 (IntAct) [PMID 21150319]; TRRAP (BIND/IntAct/DIP/BioGRID/HPRD) [PMID 9708738, 10611234, 11511539, 11839798, 12077335, 12660246 and 12 more]; TSC1 (BioGRID) [PMID 28205554, 29467282]; TSC2 (BIND) [PMID 12808131]; TSEN34 (BIND) [PMID 12808131]; TSGA10 (BIND) [PMID 15780936]; TSN (BIND/IntAct/BioGRID) [PMID 12808131, 21150319]; TSPAN32 (BIND) [PMID 15856024]; TSPY2 (BIND) [PMID 12808131]; TSPYL5 (BioGRID) [PMID 35013218, 36424410]; TSR1 (BioGRID) [PMID 30415952, 36424410]; TSSC4 (BioGRID) [PMID 29467282]; TTC14 (BioGRID) [PMID 36424410]; TTC27 (IntAct/BioGRID) [PMID 17314511, 29467282]; TTC33 (BIND) [PMID 12808131]; TTC4 (BIND) [PMID 12808131]; TTC5 (BioGRID) [PMID 23559008].
MYC interacts with TTF2 (BioGRID) [PMID 29467282]; TTN (IntAct/BioGRID) [PMID 21150319, 35013218]; TUBA1A (BioGRID/HPRD) [PMID 7651436, 20691906, 35013218]; TUBA1B (BIND/BioGRID/HPRD) [PMID 7651436, 12808131, 36424410]; TUBA1C (BioGRID) [PMID 36424410]; TUBA3C (HPRD) [PMID 7651436]; TUBA3D (HPRD) [PMID 7651436]; TUBA3E (BioGRID) [PMID 36424410]; TUBA4A (IntAct/BioGRID/HPRD) [PMID 7651436, 17314511, 21150319, 29467282]; TUBA8 (BIND/BioGRID/HPRD) [PMID 7651436, 12808131, 35013218]; TUBB (BioGRID) [PMID 20691906, 29467282, 35013218, 36424410]; TUBB2B (BioGRID) [PMID 29467282, 36424410]; TUBB3 (IntAct/BioGRID) [PMID 21150319, 29467282]; TUBB4B (BioGRID) [PMID 29467282, 35013218, 36424410]; TUBB6 (IntAct/BioGRID) [PMID 21150319, 29467282, 36424410]; TUBG1 (BIND/IntAct/BioGRID) [PMID 12808131, 17314511]; TUBGCP2 (IntAct/BioGRID) [PMID 17314511]; TUBGCP3 (BioGRID) [PMID 29467282]; TUBGCP4 (IntAct) [PMID 17353931]; TUFM (IntAct/BioGRID) [PMID 21150319, 29467282, 36424410]; TULP3 (BIND) [PMID 12808131]; TUSC2 (BIND) [PMID 12808131]; TUT4 (IntAct/BioGRID) [PMID 21150319]; TUT7 (BioGRID) [PMID 29467282]; TWF1 (BioGRID) [PMID 35013218].
MYC interacts with TWF2 (BioGRID) [PMID 35013218]; TXN (IntAct/BioGRID) [PMID 21150319, 29467282, 35013218, 36424410]; TXNDC12 (BioGRID) [PMID 36424410]; TXNDC16 (BioGRID) [PMID 35013218]; TXNDC5 (BioGRID) [PMID 36424410]; TXNDC9 (BioGRID) [PMID 29467282]; TXNL1 (BioGRID) [PMID 30415952]; TYK2 (BIND) [PMID 12808131]; U2AF1 (BIND/BioGRID) [PMID 12808131, 35013218, 36424410]; U2AF2 (BioGRID) [PMID 29467282, 30415952, 35013218, 36424410]; U2SURP (IntAct/BioGRID) [PMID 17314511, 29467282, 35013218, 36424410]; UACA (BioGRID) [PMID 35013218]; UBA1 (IntAct/BioGRID) [PMID 21150319, 29467282, 36424410]; UBA52 (DIP/BioGRID/HPRD) [PMID 16247449, 18413597, 35013218]; UBAC1 (BIND) [PMID 12808131]; UBAP2 (BioGRID) [PMID 35013218]; UBAP2L (BioGRID) [PMID 35013218]; UBB (DIP/BioGRID/HPRD) [PMID 16247449, 18413597, 35013218]; UBC (IntAct/DIP/BioGRID/HPRD) [PMID 16247449, 16996503, 18413597, 19131971, 21150319, 35013218]; UBE2D3 (BIND) [PMID 12808131]; UBE2G2 (BIND) [PMID 12808131]; UBE2K (BIND) [PMID 12808131]; UBE2L3 (BioGRID) [PMID 11431533]; UBE2M (BioGRID) [PMID 29467282]; UBE2N (BIND) [PMID 12808131].
MYC interacts with UBE3A (BioGRID) [PMID 29467282]; UBE3B (BioGRID) [PMID 33298911]; UBE3C (IntAct/BioGRID) [PMID 17314511]; UBE4B (BioGRID) [PMID 29467282]; UBL3 (BIND) [PMID 12808131]; UBL5 (BioGRID) [PMID 35013218]; UBN1 (BIND/BioGRID) [PMID 12808131, 23602572, 29467282]; UBQLN1 (BIND/IntAct) [PMID 12808131, 32814053]; UBR1 (BioGRID) [PMID 29467282]; UBR2 (IntAct/BioGRID) [PMID 17314511]; UBR4 (BioGRID) [PMID 29467282]; UBR5 (BioGRID) [PMID 29467282, 32029551, 33208877, 36708875]; UBTF (BIND/IntAct/BioGRID) [PMID 12808131, 20195357, 21150319, 29467282, 30415952, 36424410]; UBXN1 (BIND/BioGRID) [PMID 12808131, 29467282]; UBXN7 (BioGRID) [PMID 30415952]; UBXN8 (BIND) [PMID 12808131]; UCHL1 (BIND/BioGRID) [PMID 12808131, 36708875]; UFD1 (BioGRID) [PMID 29467282, 30415952, 36424410]; UGDH (BioGRID) [PMID 29467282]; UGT2B10 (BioGRID) [PMID 35013218]; UHRF1 (BioGRID) [PMID 35013218, 36077796, 36424410]; ULBP1 (BIND) [PMID 12808131]; ULBP3 (BIND) [PMID 15856024]; UNC45A (IntAct/BioGRID) [PMID 17353931, 29467282, 35013218]; UNG (BioGRID) [PMID 30415952].
MYC interacts with UPF1 (BioGRID) [PMID 29467282, 35013218]; UPF2 (BioGRID) [PMID 29467282, 35013218]; UPF3A (BioGRID) [PMID 35013218]; UPF3B (BioGRID) [PMID 35013218]; UQCR10 (BIND) [PMID 12808131]; UQCRC1 (BioGRID) [PMID 29467282, 36424410]; UQCRC2 (BIND/BioGRID) [PMID 12808131, 29467282, 36424410]; UQCRFS1 (IntAct) [PMID 21150319]; UQCRFS1P1 (BioGRID) [PMID 35013218]; UQCRH (BioGRID) [PMID 35013218]; URB1 (BioGRID) [PMID 29467282, 36424410]; URB2 (BioGRID) [PMID 29467282, 36424410]; USO1 (BIND) [PMID 12808131]; USP1 (BIND/BioGRID) [PMID 12808131, 32140074, 36352191]; USP10 (IntAct/BioGRID) [PMID 21150319, 35013218, 36424410]; USP11 (BioGRID) [PMID 29467282, 30415952, 36708875]; USP13 (BioGRID) [PMID 32453420]; USP14 (BioGRID) [PMID 29467282]; USP16 (BioGRID) [PMID 29467282, 33546726]; USP2 (BioGRID) [PMID 25895136]; USP22 (IntAct/BioGRID) [PMID 18206973, 28160502, 30415952, 31511647, 35140242]; USP27X (BioGRID) [PMID 36424410]; USP28 (BioGRID) [PMID 17558397, 17873522, 23389829, 25716680, 28515325, 36424410 and 1 more]; USP29 (BioGRID) [PMID 34601505]; USP3 (BioGRID) [PMID 29467282].
MYC interacts with USP30 (BioGRID) [PMID 36474192]; USP32 (BioGRID) [PMID 35013218]; USP33 (BioGRID) [PMID 33718387]; USP34 (BioGRID) [PMID 32140074]; USP36 (IntAct/BioGRID) [PMID 21150319, 25775507, 29467282, 36424410]; USP37 (BioGRID) [PMID 25284584]; USP39 (BioGRID) [PMID 36424410]; USP4 (BIND) [PMID 12808131]; USP42 (BioGRID) [PMID 36424410]; USP48 (IntAct) [PMID 21150319]; USP5 (BioGRID) [PMID 29467282]; USP7 (BioGRID) [PMID 27618649, 29467282, 30415952, 35414777, 36424410, 36708875]; USP9X (IntAct) [PMID 17353931]; USPL1 (BIND) [PMID 12808131]; UST (IntAct) [PMID 20195357]; UTP11 (BioGRID) [PMID 35013218, 36424410]; UTP14A (BioGRID) [PMID 29467282, 30343112, 30415952, 35013218, 36424410]; UTP15 (IntAct/BioGRID) [PMID 17353931, 29467282, 36424410]; UTP18 (BioGRID) [PMID 29467282, 36424410]; UTP20 (BioGRID) [PMID 29467282, 35013218, 36424410]; UTP23 (BioGRID) [PMID 35013218]; UTP25 (BioGRID) [PMID 36424410]; UTP3 (BioGRID) [PMID 35013218, 36424410]; UTP4 (BioGRID) [PMID 29467282, 36424410]; UTP6 (BioGRID) [PMID 29467282].
MYC interacts with UTRN (BioGRID) [PMID 29467282]; UVRAG (BIND) [PMID 15856024]; UXT (BIND) [PMID 12808131]; VAMP1 (BIND) [PMID 12808131]; VAPA (BIND/BioGRID) [PMID 12808131, 35013218]; VARS1 (BioGRID) [PMID 29467282, 36424410]; VASP (BIND) [PMID 12808131]; VCL (BioGRID) [PMID 29467282, 35013218, 36424410]; VCP (BIND/BioGRID) [PMID 12808131, 29467282, 36424410]; VDAC1 (IntAct/BioGRID) [PMID 35140242, 36424410]; VDAC2 (BIND/BioGRID) [PMID 12808131, 29467282, 36424410]; VDAC3 (BIND/BioGRID) [PMID 12808131, 36424410]; VDR (BioGRID) [PMID 23112173, 30606768]; VGF (BIND) [PMID 12808131]; VHL (BioGRID) [PMID 22286234]; VIM (BioGRID) [PMID 29467282, 35013218, 36424410]; VIRMA (BioGRID) [PMID 29507755]; VPS13C (BioGRID) [PMID 35013218]; VPS16 (BioGRID) [PMID 29467282]; VPS26A (BioGRID) [PMID 29467282]; VPS28 (BioGRID) [PMID 35013218]; VPS29 (BIND) [PMID 12808131]; VPS33B (BioGRID) [PMID 29467282]; VPS35 (BioGRID) [PMID 29467282]; VPS4A (BioGRID) [PMID 29467282, 35013218].
MYC interacts with VPS52 (BIND/BioGRID) [PMID 12808131, 35013218]; VPS72 (IntAct/BioGRID) [PMID 30415952, 35013218, 35140242]; VRK2 (BioGRID) [PMID 36424410]; VTA1 (BioGRID) [PMID 29467282]; WAPL (BioGRID) [PMID 29467282, 36424410]; WARS1 (BioGRID) [PMID 29467282]; WASHC4 (BioGRID) [PMID 29467282]; WASHC5 (BioGRID) [PMID 29467282]; WASL (BIND) [PMID 12808131]; WBP11 (BioGRID) [PMID 35013218, 36424410]; WDFY3 (IntAct/BioGRID) [PMID 21150319, 29467282]; WDR1 (BioGRID) [PMID 29467282, 35013218]; WDR11 (BioGRID) [PMID 29467282]; WDR12 (BioGRID) [PMID 36424410]; WDR13 (BioGRID) [PMID 29467282]; WDR17 (BioGRID) [PMID 35013218]; WDR18 (BioGRID) [PMID 36424410]; WDR3 (BioGRID) [PMID 29467282, 36424410]; WDR36 (BioGRID) [PMID 29467282, 30415952, 36424410]; WDR4 (BIND) [PMID 12808131]; WDR43 (BioGRID) [PMID 30415952, 36424410]; WDR46 (BIND/BioGRID) [PMID 12808131, 29467282, 36424410]; WDR47 (BioGRID) [PMID 29467282]; WDR48 (BioGRID) [PMID 36403194]; WDR5 (IntAct/BioGRID) [PMID 17353931, 27320920, 29467282, 30415952, 31767764, 33472061 and 3 more].
MYC interacts with WDR59 (BioGRID) [PMID 29467282]; WDR6 (BioGRID) [PMID 29467282]; WDR7 (BioGRID) [PMID 35013218]; WDR70 (BioGRID) [PMID 29467282]; WDR74 (BioGRID) [PMID 29467282, 35013218, 36424410]; WDR75 (BioGRID) [PMID 29467282, 36424410]; WDR77 (IntAct/BioGRID) [PMID 17314511]; WDR82 (BioGRID) [PMID 29467282, 30415952]; WEE1 (BIND) [PMID 15856024]; WIPF1 (IntAct) [PMID 21150319]; WNK1 (BIND) [PMID 12857727]; WRNIP1 (BIND/BioGRID) [PMID 15856024, 30415952, 36424410]; WT1 (BioGRID) [PMID 28205554]; WTAP (BioGRID) [PMID 35013218]; WWP2 (BioGRID) [PMID 26894970]; XAB2 (BioGRID) [PMID 30415952, 36424410]; XBP1 (BIND) [PMID 12808131]; XDH (IntAct/BioGRID) [PMID 21150319]; XK (BIND) [PMID 12808131]; XKRX (IntAct) [PMID 21150319]; XPC (BioGRID) [PMID 29467282]; XPO1 (IntAct/BioGRID) [PMID 17314511, 26673895, 29467282, 32140074, 35013218, 36424410]; XPO5 (IntAct/BioGRID) [PMID 17314511, 17353931, 36424410]; XPO7 (IntAct) [PMID 17353931]; XPOT (IntAct/BioGRID) [PMID 17314511, 29467282].
MYC interacts with XRCC5 (BIND/IntAct/BioGRID) [PMID 15910003, 17314511, 29467282, 35013218, 36424410]; XRCC6 (BIND/IntAct/BioGRID) [PMID 12808131, 17314511, 29467282, 30415952, 35013218, 36424410]; XRN1 (IntAct/BioGRID) [PMID 17314511, 29467282]; XRN2 (BioGRID) [PMID 29467282, 30415952, 35013218, 36424410]; XXYLT1 (BioGRID) [PMID 35013218]; XYLT1 (IntAct/BioGRID) [PMID 21150319, 35013218]; YAF2 (IntAct/BioGRID) [PMID 12706874, 21150319]; YAP1 (BioGRID) [PMID 35013218]; YARS2 (BioGRID) [PMID 36424410]; YBX1 (IntAct/BioGRID) [PMID 17967896, 21150319, 29467282, 35013218, 36424410]; YBX3 (BIND/BioGRID) [PMID 12808131, 29467282, 35013218]; YEATS2 (IntAct/BioGRID) [PMID 30415952, 35140242]; YEATS4 (IntAct/BioGRID) [PMID 22068108, 26186194, 28514442, 30415952, 33961781, 35140242]; YES1 (BioGRID) [PMID 35013218]; YIF1A (BIND) [PMID 12808131]; YLPM1 (BioGRID) [PMID 36424410]; YME1L1 (BioGRID) [PMID 29467282]; YTHDC1 (BioGRID) [PMID 36424410]; YTHDC2 (BioGRID) [PMID 35013218]; YTHDF1 (BioGRID) [PMID 35013218]; YTHDF2 (BioGRID) [PMID 29467282]; YTHDF3 (BioGRID) [PMID 35013218]; YWHAB (IntAct/BioGRID) [PMID 17314511, 29467282, 35013218, 36424410]; YWHAE (IntAct/BioGRID) [PMID 17314511, 29467282, 35013218]; YWHAG (BioGRID) [PMID 29467282, 35013218].
MYC interacts with YWHAH (BIND) [PMID 12808131]; YWHAQ (IntAct/BioGRID) [PMID 17314511, 29467282, 35013218]; YWHAZ (BioGRID) [PMID 29467282, 35013218, 36424410]; YY1 (BIND/DIP/BioGRID/HPRD) [PMID 8266081, 12808131]; YY1AP1 (BioGRID) [PMID 30415952]; ZBED5 (BioGRID) [PMID 29467282]; ZBTB10 (BioGRID) [PMID 29467282]; ZBTB11 (BioGRID) [PMID 36424410]; ZBTB17 (BIND/IntAct/BioGRID/HPRD) [PMID 9312026, 11283613, 15856024, 16352593, 17418410, 18923429 and 5 more]; ZBTB18 (IntAct) [PMID 21150319]; ZBTB32 (IntAct) [PMID 27107014]; ZBTB40 (IntAct) [PMID 21150319]; ZBTB9 (BioGRID) [PMID 30415952]; ZC2HC1A (BioGRID) [PMID 29467282, 35013218]; ZC3H11A (BioGRID) [PMID 29467282, 30415952, 35013218, 36424410]; ZC3H14 (BioGRID) [PMID 35013218, 36424410]; ZC3H15 (BioGRID) [PMID 35013218]; ZC3H18 (IntAct/BioGRID) [PMID 21150319, 35013218]; ZC3H4 (BioGRID) [PMID 35013218, 36424410]; ZC3H7A (BioGRID) [PMID 29467282]; ZC3H7B (IntAct) [PMID 21150319]; ZC3H8 (BioGRID) [PMID 35013218, 36424410]; ZC3HAV1 (BioGRID) [PMID 29467282, 35013218]; ZCCHC2 (BioGRID) [PMID 31677785]; ZCCHC3 (BioGRID) [PMID 35013218].
MYC interacts with ZCCHC8 (BioGRID) [PMID 30415952, 35013218, 36424410]; ZCCHC9 (BioGRID) [PMID 35013218]; ZCRB1 (BioGRID) [PMID 35013218]; ZDBF2 (BioGRID) [PMID 30415952]; ZDHHC3 (BIND) [PMID 12808131]; ZFAT (BIND) [PMID 15856024]; ZFHX3 (IntAct) [PMID 21150319]; ZFP37 (BIND) [PMID 12808131]; ZFPL1 (BIND) [PMID 12808131]; ZFR (BioGRID) [PMID 29467282, 36424410]; ZFYVE21 (IntAct/BioGRID) [PMID 26496610]; ZGPAT (BioGRID) [PMID 29467282]; ZHX3 (BioGRID) [PMID 30415952]; ZKSCAN5 (BIND) [PMID 12808131]; ZKSCAN8 (BIND) [PMID 12808131]; ZMAT2 (BioGRID) [PMID 30415952, 35013218]; ZMPSTE24 (BIND) [PMID 12808131]; ZMYM1 (BioGRID) [PMID 30415952]; ZMYM2 (BioGRID) [PMID 30415952, 36424410]; ZMYM3 (BioGRID) [PMID 29467282, 35013218]; ZNF106 (IntAct/BioGRID) [PMID 21150319, 36424410]; ZNF121 (IntAct/BioGRID) [PMID 17314511]; ZNF134 (BIND) [PMID 12808131]; ZNF136 (BIND) [PMID 12808131]; ZNF140 (BIND) [PMID 12808131].
MYC interacts with ZNF142 (BIND) [PMID 12808131]; ZNF148 (BioGRID) [PMID 30415952]; ZNF174 (BIND) [PMID 12808131]; ZNF185 (BioGRID) [PMID 29467282]; ZNF200 (BIND) [PMID 12808131]; ZNF207 (BioGRID) [PMID 35013218, 36424410]; ZNF217 (BioGRID) [PMID 30415952, 36424410]; ZNF22 (BioGRID) [PMID 35013218]; ZNF221 (BIND) [PMID 12808131]; ZNF225 (BIND) [PMID 12808131]; ZNF236 (BIND) [PMID 15897878]; ZNF274 (BIND) [PMID 12808131]; ZNF280C (BioGRID) [PMID 36424410]; ZNF281 (IntAct/BioGRID) [PMID 17314511, 29467282, 30415952]; ZNF318 (BioGRID) [PMID 30415952]; ZNF326 (BioGRID) [PMID 29467282, 35013218, 36424410]; ZNF346 (BioGRID) [PMID 35013218]; ZNF35 (BIND) [PMID 12808131]; ZNF354B (IntAct) [PMID 21150319]; ZNF362 (BioGRID) [PMID 36424410]; ZNF366 (BIND) [PMID 15944709]; ZNF384 (BioGRID) [PMID 29467282, 35013218]; ZNF385A (BioGRID) [PMID 35013218]; ZNF410 (BIND) [PMID 12808131]; ZNF451 (BioGRID) [PMID 30415952].
MYC interacts with ZNF48 (BioGRID) [PMID 35013218]; ZNF488 (BioGRID) [PMID 35013218]; ZNF507 (BioGRID) [PMID 30415952]; ZNF512 (BioGRID) [PMID 29467282, 35013218]; ZNF536 (IntAct/BioGRID) [PMID 35140242]; ZNF541 (IntAct) [PMID 21150319]; ZNF544 (BIND) [PMID 12808131]; ZNF586 (IntAct) [PMID 21150319]; ZNF592 (BioGRID) [PMID 36424410]; ZNF593 (BIND/BioGRID) [PMID 12808131, 35013218]; ZNF638 (BioGRID) [PMID 29467282, 36424410]; ZNF66 (IntAct/BioGRID) [PMID 35140242]; ZNF687 (BioGRID) [PMID 30415952]; ZNF7 (BIND) [PMID 12808131]; ZNF703 (IntAct/BioGRID) [PMID 21150319, 30415952]; ZNF740 (IntAct) [PMID 21150319]; ZNF746 (BioGRID) [PMID 29628506]; ZNF76 (BIND) [PMID 12808131]; ZNF787 (BioGRID) [PMID 35013218]; ZNF830 (BioGRID) [PMID 35013218]; ZNF85 (BIND) [PMID 12808131]; ZNHIT1 (BIND) [PMID 12808131]; ZPR1 (BIND) [PMID 12808131, 15856024]; ZRANB2 (BioGRID) [PMID 35013218, 36424410]; ZRANB3 (IntAct) [PMID 35044719].
MYC interacts with ZSCAN9 (BIND) [PMID 12808131]; ZZEF1 (IntAct) [PMID 21150319]; ZZZ3 (IntAct/BioGRID) [PMID 35140242].
MYC is in a complex with ACTL6A (CORUM) [PMID 10882073, 11839798]; BIN1 (IntAct) [PMID 8782822, 10412034, 14681455, 15992821]; DNMT3A (CORUM) [PMID 15616584]; FOXO3 (IntAct) [PMID 14681455, 18393360, 21915097]; KAT2A (CORUM) [PMID 10611234]; KDM5B (CORUM) [PMID 22371483]; MAX (IntAct/CORUM) [PMID 8224841, 8425218, 10611234, 12553908, 12584560, 14681455 and 2 more]; RUVBL1 (CORUM) [PMID 10882073, 11839798]; RUVBL2 (CORUM) [PMID 10882073, 11839798]; TFAP2C (CORUM) [PMID 22371483]; TRRAP (CORUM) [PMID 10611234, 10882073, 11839798]; ZBTB17 (CORUM) [PMID 15616584].